# protein sumoylation (GO:0016925)

Organism: Saccharomyces cerevisiae
Source: YeastEnrichr library GO Biological Process 2018
Set type: genes annotated to a Gene Ontology biological process

Genes (12):
- UBA2 (E1 ubiquitin-activating protein UBA2)
- SLX5 (SUMO-targeted ubiquitin ligase complex subunit SLX5)
- GMC2 (Gmc2p)
- NFI1 (SUMO ligase NFI1)
- SMT3 (SUMO family protein SMT3)
- SIZ1 (SUMO ligase SIZ1)
- WSS1 (metalloendopeptidase WSS1)
- APJ1 (Apj1p)
- CST9 (SUMO ligase CST9)
- SLX8 (SUMO-targeted ubiquitin ligase complex subunit SLX8)
- UBC9 (E2 SUMO-conjugating protein UBC9)
- AOS1 (E1 ubiquitin-activating protein AOS1)
